ABprpaapap
Caenorhabditis elegans, WormBase anatomy annotations

embryonic cell

Identifier: WBbt:0006105
Parent terms: is a embryonic cell

Genes expressed here (7):
- egl-18 (Putative transcription factor egl-18): WBPaper00004833
- F21D5.9 (C2H2-type domain-containing protein): WBPaper00040986 | enriched, WBPaper00061340
- elt-6 (Transcription factor elt-6): WBPaper00040986; WBPaper00004833
- myrf-2 (Myelin regulatory factor homolog 2, N-terminal): WBPaper00040986 | enriched, WBPaper00061340
- ten-1 (EGF-like domain-containing protein;Teneurin-1;Tox-GHH domain-containing protein): WBPaper00025239
- hcp-3 (Histone H3-like centromeric protein hcp-3): enriched, WBPaper00061340 | uncertain, WBPaper00005281
- nhr-2 (Nuclear hormone receptor family member nhr-2): uncertain, WBPaper00002779

Genes expressed here: WBPaper00040986 (4):
R144.3, unc-130, cdc-5L, fkh-4

Genes expressed here: enriched, WBPaper00061340 (296):
try-6, fnci-1, lron-11, K08E5.5, cya-1, T22A3.12, F01F1.11, jmjd-5, zyg-1, smut-1, trpp-4, Y39G10AR.11, bmk-1, cutl-24, ubc-6, der-2, gly-9, his-34, eco-1, ced-9, lin-61, Y108G3AL.2, npp-16, crn-4, nmrk-1,
gex-2, T28C6.10, H04M03.12, pinn-1, Y46G5A.8, R04E5.8, chaf-1, B0432.9, herc-1, R166.2, zipt-3, npp-4, sfrp-1, ugt-7, fbxb-101, div-1, fbxb-75, zip-4, hlh-16, hil-3, fbxb-62, Y69A2AR.32, mom-5, C08B11.9, scrm-2,
efn-4, mis-12, Y50D4C.5, pir-1, enee-1, C01B10.9, comt-4, fbxb-10, ugt-50, cdk-4, fbxb-66, snr-1, srbc-51, citk-1, K02F3.2, ugt-28, col-81, W04A8.1, set-1, Y82E9BR.1, mys-2, cah-6, ncbp-2, gadr-3, swah-1,
F08G12.1, R119.5, ubc-16, ham-1, let-418, cyk-4, caap-1, dep-1, sds-22, pop-1, Y52B11A.19, Y94H6A.3, smc-3, ces-2, cdc-25.2, unc-84, algn-5, aat-3, his-24, nonu-1, fbxb-102, mix-1, spd-5, Y71A12B.12, par-3,
afd-1, ctf-18, gcna-1, atz-1, C09G4.4, C08F1.6, F02D10.6, W10D9.1, F54D5.5, dhs-27, Y67H2A.10, hlh-2, T23G11.4, citk-2, unc-33, hrpa-1, ari-1.4, ncam-1, cpf-1, Y17G9B.11, F40G9.6, Y106G6D.2, Y75B8A.8, lnp-1, mdf-1,
tebp-2, uggt-1, sox-2, C47D12.4, C01G10.10, C46H3.2, pole-4, ula-1, cmtr-1, hcp-4, uba-2, set-4, cutl-16, K10D6.4, his-55, F09C8.2, adah-1, inx-2, cki-1, T26C12.3, ced-7, mrpl-40, ztf-13, F36H5.8, T01C3.2,
F34D6.1, ret-1, R04F11.3, fbxb-100, C23H4.6, lin-38, F36H5.13, C32H11.7, inpp-5K, tebp-1, mdf-2, efhd-1, E02C12.12, teg-4, ZK1053.4, npr-16, F56G4.6, mua-3, fbxc-40, F33G12.6, sex-1, Y34D9A.7, nas-5, C24H12.1, sup-26,
F10E9.11, Y75B8A.18, B0025.4, Y46G5A.7, pif-1, ceh-43, ftr-1, air-1, alr-1, igcm-3, Y37A1A.4, cyn-13, hat-1, irx-1, K05C4.9, ddl-2, arp-6, Y54G9A.9, snr-3, zen-4, Y47D3A.21, T28B8.1, fat-4, F08G2.7, K11D12.12,
ints-3, tsp-21, smrc-1, F31D5.7, C50F4.12, sgo-1, F02E9.10, cec-6, flh-3, ttc-5, twk-9, JC8.4, sax-7, Y45G5AM.7, vab-3, fzy-1, fbxc-36, ZK546.5, phf-5, mboa-6, Y71G12B.30, sas-7, pik-1, tam-1, dpf-7,
hasp-1, F56D5.3, C06E7.4, sto-1, rfc-3, T14G12.11, cutl-25, C53C7.3, B0511.19, M03F4.4, cav-1, crb-1, C07D10.5, kin-10, nhr-173, taf-6.1, cutl-9, F44F1.6, vav-1, F54E7.6, Y23H5A.8, Y71F9AL.7, bub-1, knl-2, rbpl-1,
alkb-8, ZK973.11, C24F3.2, Y51H7C.15, ZK909.6, skr-21, R166.3, T22B2.2, Y69A2AR.28, algn-10, smu-2, cdk-1, dhhc-8, F31D5.6, K04G7.1, C33A11.2, C08F1.10, srlf-31, adt-2, mgl-3, egrh-3, rsa-2, hmg-1.1, Y47G6A.32, tub-2,
bath-38, ints-7, swsn-6, ddr-2, T05H4.11, cyb-1, R10E12.2, Y47H9C.8, ham-2, Y113G7B.28, T20F7.3, hmg-1.2, mnm-2, zhp-3, hil-2, cutl-20, kbp-2, suf-1, F54D5.9, baz-2, duxl-1
